tyms
Homo sapiens, Harmonizome dataset GeneRIF Biological Term Annotations

thymidylate synthetase. Thymidylate synthase catalyzes the methylation of deoxyuridylate to deoxythymidylate using 5,10-methylenetetrahydrofolate (methylene-THF) as a cofactor. This function maintains the dTMP (thymidine-5-prime monophosphate) pool critical for DNA replication and repair. The enzyme has been of interest as a target for cancer chemotherapeutic agents. It is considered to be the primary site of action for 5-fluorouracil, 5-fluoro-2-prime-deoxyuridine, and some folate analogs. Expression of this gene and that of a naturally occuring antisense transcript rTSalpha (GeneID:55556) vary inversely when cell-growth progresses from late-log to plateau phase. [provided by RefSeq, Jul 2008] (NCBI Entrez Gene Database, 7298)

Set type: biological term
Association: gene-biological term associations from literature-supported statements describing functions of genes
Measurement: association by literature curation

Genes (24):
- ABCB1 (ATP binding cassette subfamily B member 1)
- ATP7B (ATPase copper transporting beta)
- BAK1 (BCL2 antagonist/killer 1)
- CDA (cytidine deaminase)
- CHD8 (chromodomain helicase DNA binding protein 8)
- DHFR (dihydrofolate reductase)
- DPYD (dihydropyrimidine dehydrogenase)
- ENOSF1 (enolase superfamily member 1)
- ERCC2 (ERCC excision repair 2, TFIIH core complex helicase subunit)
- FOXK1 (forkhead box K1)
- FPGS (folylpolyglutamate synthase)
- MORF4L2 (mortality factor 4 like 2)
- MTHFR (methylenetetrahydrofolate reductase)
- MTR (5-methyltetrahydrofolate-homocysteine methyltransferase)
- MTRR (5-methyltetrahydrofolate-homocysteine methyltransferase reductase)
- NOS3 (nitric oxide synthase 3)
- SLC19A1 (solute carrier family 19 member 1)
- TK1 (thymidine kinase 1)
- TK2 (thymidine kinase 2)
- TP53 (tumor protein p53)
- TPMT (thiopurine S-methyltransferase)
- TYMP (thymidine phosphorylase)
- TYMS (thymidylate synthetase)
- XRCC1 (X-ray repair cross complementing 1)
